chromophobe
Homo sapiens, Harmonizome dataset GeneRIF Biological Term Annotations

Set type: biological term
Association: gene-biological term associations from literature-supported statements describing functions of genes
Measurement: association by literature curation

Genes (36):
- NR3C2 (nuclear receptor subfamily 3 group C member 2)
- FXYD2 (FXYD domain containing ion transport regulator 2)
- CNR1 (cannabinoid receptor 1)
- PXN (paxillin)
- EPCAM (epithelial cell adhesion molecule)
- LNPEP (leucyl and cystinyl aminopeptidase)
- ESRP1 (epithelial splicing regulatory protein 1)
- KRT7 (keratin 7)
- MTOR (mechanistic target of rapamycin kinase)
- MAGEA3 (MAGE family member A3)
- CD3E (CD3 epsilon subunit of T-cell receptor complex)
- S100A1 (S100 calcium binding protein A1)
- CBX5 (chromobox 5)
- AMY1A (amylase alpha 1A)
- MAPK10 (mitogen-activated protein kinase 10)
- CD82 (CD82 molecule)
- CTAG1B (cancer/testis antigen 1B)
- CLDN8 (claudin 8)
- KITLG (KIT ligand)
- CLDN7 (claudin 7)
- PSMB9 (proteasome 20S subunit beta 9)
- HSD11B2 (hydroxysteroid 11-beta dehydrogenase 2)
- RARB (retinoic acid receptor beta)
- PAX2 (paired box 2)
- MAGEA4 (MAGE family member A4)
- HNF1B (HNF1 homeobox B)
- ANKRD2 (ankyrin repeat domain 2)
- CD34 (CD34 molecule)
- ACE (angiotensin I converting enzyme)
- MAD2L2 (mitotic arrest deficient 2 like 2)
- CCND1 (cyclin D1)
- KIT (KIT proto-oncogene, receptor tyrosine kinase)
- CDH16 (cadherin 16)
- CA9 (carbonic anhydrase 9)
- MAD1L1 (mitotic arrest deficient 1 like 1)
- PECAM1 (platelet and endothelial cell adhesion molecule 1)
